# chemokine activity

Organism: Macaca mulatta
Source: Gene Ontology annotations
Aspect: molecular function
Evidence codes: IBA biological aspect of ancestor; IEA electronic annotation; ISS sequence or structural similarity

The function of a family of small chemotactic cytokines; their name is derived from their ability to induce directed chemotaxis in nearby responsive cells. All chemokines possess a number of conserved cysteine residues involved in intramolecular disulfide bond formation. Some chemokines are considered pro-inflammatory and can be induced during an immune response to recruit cells of the immune system to a site of infection, while others are considered homeostatic and are involved in controlling the migration of cells during normal processes of tissue maintenance or development. Chemokines are found in all vertebrates, some viruses and some bacteria.

Genes annotated directly (2):
- CCL3 (chemokine (C-C motif) ligand 3): enables, IBA; IEA; ISS
- CXCL10 (C-X-C motif chemokine ligand 10): enables, IBA; IEA; ISS

Genes annotated directly: enables, IBA; IEA (31):
CCL1, CCL11, CCL14, CCL15, CCL16, CCL18, CCL2, CCL21, CCL22, CCL23, CCL26, CCL27, CCL28, CCL4L1, CCL7, CX3CL1, CXCL12, CXCL13, CXCL6, CXCL8, CXCL9, LOC100423131, LOC100423954, LOC100426537, LOC100430627,
LOC114673087, LOC701946, PF4, PF4V1, PPBP, XCL1

Genes annotated directly: enables, IBA (5):
C3, C5, LOC714514, LOC721200, LOC723314

Genes annotated directly: enables, IEA; IBA (6):
CCL13, CCL19, CCL25, CCL5, CCL8, CXCL16

Genes annotated directly: enables, IEA (10):
CXCL3 CCL24 CCL20 CXCL14 CXCL1 CXCL17 CCL17 CXCL11 LOC703390 LOC100424064

Identifier: GO:0008009
Parent terms: is a cytokine activity; is a chemokine receptor binding
